Organism: Homo sapiens
Source: miEAA, NPInter mature

microRNAs (7):
hsa-miR-27b-3p, hsa-miR-875-3p, hsa-miR-3120-3p, hsa-miR-302c-3p, hsa-miR-27a-3p, hsa-miR-1827, hsa-miR-623

microRNA set: IKZF1
